Disease: neurodevelopmental disorder with seizures and impaired intellectual and language development
Species: Mus musculus
Database: Alliance of Genome Resources disease annotations
Description: An autosomal recessive intellectual developmental disorder that is characterized by intellectual disability, developmental delay, seizures, hypotonia, microcephaly, and dysmorphic features and that has material basis in homozygous or compound heterozygous mutation in the JKAMP gene on chromosome 14q23.
Identifier: DOID:0051071
Parent terms: is a autosomal recessive intellectual developmental disorder
Evidence codes: IEA electronic annotation

Associated genes (1):
- Jkamp (JNK1/MAPK8-associated membrane protein): implicated via orthology, IEA based on JKAMP (Hsa)
